# ZBTB7A (zinc finger and BTB domain containing 7A)

Organism: Homo sapiens
Source: ChEA3 tissue library, skin
Content: genes co-expressed with the factor in samples of this tissue

Co-expressed genes (300):
C6orf132, CEBPB, FBRSL1, METRNL, WIPF2, TREX2, TOLLIP, TM7SF2, DLX3, EPHX3, MT-ND6, CMIP, PSORS1C1, FAM110A, GDPD3, BICDL2, CHRNE, HEBP2, NCCRP1, RPTN, LYPD5, DOK4, TMEM79, ZNF750, LCE1E,
ZBTB4, HSPB1, SDCBP2, KLK8, SSX5, SLCO3A1, YBX3, WFDC5, RP11-277B15.1, RPL36AP39, SH3GL1, FAM25A, ARHGAP23, MTCO2P12, KLK11, RPL36A-HNRNPH2, GP1BB, TMEM184A, LCE3D, KRT80, NKPD1, RAC1, RNF39, TBC1D3I, CTD-2192J16.22,
CSTA, PTK6, PPP1R13L, VSIG10L, RP11-542C16.2, ARPC5L, IER2, PERM1, EIF2S2P2, RPL12P35, SP6, FAM25EP, DUOXA1, KLK10, TMPRSS13, UBQLN2, TINCR, TACSTD2, LCE2A, EPS8L1, THAP12P9, LYNX1, XG, SCNN1B, PAQR7,
KRT78, RPL10AP5, PERP, MTND6P4, AC079776.4, IL22RA1, TGM1, MTND1P8, ZNF598, FAM43A, SLC22A23, RAB5B, CBARP, AC011933.2, SACK1C, RPL13P, FSCN3, DLX5, CEBPD, BICD2, RAB7A, LRATD1, ZNF467, CLDN1, ESPN,
IFITM10, RALBP1, SPRR1B, ATP6V1C2, EPN3, WWC1, LRP10, RP11-8J23.1, ABCG1, ZSWIM4, SDR16C5, TMEM127, MAST4, OR2A25, PLA2G4B, PIPSL, TRIM8, KIF1C, CLIC3, KCNK6, RNF187, RXRA, PROM2, KLK1, EPS8L2,
NECTIN4, PNPLA2, ABLIM2, JUP, RP3-507I15.1, GCC1, BAIAP3, FOSL2, RPL12P19, HR, CTNNBIP1, ALDH3B2, P2RY11, PLCD3, ZNF385A, PIK3C2B, RNF208, MYRFL, HNRNPA3P4, RP11-692M12.5, ASCL2, TTC22, RP11-382N13.1, GATA3, SOX7,
SLC28A3, LCE2B, ESRP2, ANKRD22, PINK1, PIM1, LRRC75B, CRYBG2, CLTB, ADGRG1, KRT16P6, DLGAP4, MAPK13, CDSN, CES2, BEGAIN, PLEKHM1, GRHL3, MARK4, SH2D7, RPL13AP3, BPIFC, KDM2A, SH3GLB2, PGLYRP4,
RHOV, IRF2BPL, FETUB, IL36RN, ANKRD19P, SNAP29, SH3RF2, PDLIM4, METTL21EP, ZBTB7C, MXD1, CCNK, CCDC120, PPL, PHLDB3, MYO6, RP11-51L5.2, IRX4, SYNGR2, TOM1L2, CIDEB, BSPRY, JUND, CPTP, TLE5,
KLK7, LPAR5, SMIM2, ANXA9, SACK1H, CYP4F22, LRRC8E, SLC25A23, SULT2B1, CMTM7, ACAD9, SPRR2E, YBX1P2, RHCG, CDK11B, PRRG2, PRSS8, FURIN, IL1R2, ALOXE3, CCDC107, ULK1, LCE6A, FBRS, ALOX12B,
MBD6, RNPEPL1, MBD2, H2AJ, KLF5, DEGS2, LAD1, KLHDC7B, MAP7D1, EPN1, TMEM86A, USP2, LAMP1, NOL3, SFN, STK24, CAPN12, SPRR2D, DND1, EIF2S2P5, MEF2D, YPEL3, LCE2D, CRCT1, CORO6,
RP11-1223D19.5, SLC39A2, SMPD3, PRRG4, CSTB, CNOT12, RPL23AP59, MAFB, AQP3, AMN, MINK1, MTND5P11, ATP6V0C, PCYT1A, UBAP1, RP11-324J13.1, EVPL, PLD4, NTF4, NOD2, LYPD3, IL20RA, RRAGC, ELL, LGALSL,
FAM25G, CYSRT1, ECM1, CBX4, MXD3, CERS3, EEF1DP3, GLTP, SPNS2, SPPL3, FOXH1, ITPRIP, TRIM29, SLAIN2, SPINT1, UBALD2, PML, SLC6A9, RP11-364L4.1, PLA2G4E, NIPAL4, MICALL1, PPARD, RP1-20N18.10, TUFT1
